Transcription factor: TGIF2LX (TGFB induced factor homeobox 2 like X-linked)
Species: Homo sapiens
Database: ChEA3 tissue library, prostate
Content: genes co-expressed with the factor in samples of this tissue

Co-expressed genes (300):
FAM8A2P, RP11-32D4.1, AP000721.4, BRWD1P2, PES1P1, RP11-313M3.1, VENTXP5, AC138028.1, FTHL17, MS4A13, H4C10P, SSU72P6, TTR, CRIP1P3, ZDHHC20P1, GAGE12B, MAGEB6, VN1R93P, XAGE3, AC093716.1, MBD3L2, RP11-599B13.8, RP11-554D14.4, PAGE2B, CST11,
PTGFR, LRRC37A14P, RP11-554D14.2, OR2W6P, RP5-905H7.10, ABHD17AP8, RP11-25H11.1, KLHL38, SSU72L6, RP11-382F24.1, SSU72L5, RP11-169L17.5, OTOP3, OOSP1P2, RP11-432M8.9, TRIM49C, RP11-494O16.3, VN1R85P, RP11-432M8.13, MAFB, SSU72L1, RP1-128M12.3, SSU72L3, VN1R108P, PEX39,
GNG8, TFF2, RP11-328P23.2, BBS10, RP3-481A17.1, H2BC16P, GAPDHP52, RP1-20I3.3, CHEK2P2, DHFRP1, RP11-178L8.4, PTGER4P2, H2AJ, KRTAP21-2, H4C9, RP11-432M8.12, LRRC30, TRIM48, ELOCP28, OR2B2, RP11-895M11.2, CH507-254M2.6, RP11-402P6.13, AC009274.6, RP13-177J6.1,
RP13-177J6.2, RP11-463D19.2, CTD-2008P7.5, NAGA, DUSP21, OR2B6, TBC1D7, PNMA6B, CTBP2P1, AMIGO3, BCAP31P1, RP4-595K12.2, RP11-432M8.8, TRIM49, RP11-320A16.1, AF131216.1, RP11-262H14.5, SAYSD1, TP53TG3, MBD3L3, RAP2B, C19orf73, MYL11, NEU1, RP5-862K6.4,
PDK3, PRAMEF14, TREHP1, SWI5, RP11-293I14.2, SPOP, GPC5, DYNLRB2, TPI1P2, ARPC5, NUDT8, DUX4L27, RP11-468N14.4, BHLHA9, ART2P, CALR3, SSX4, SSX4B, GCHFR, OR8G1, MAGEA8, H3P6, EEF1E1P1, ABCD3, PRAMEF36P,
H3C10, LAMP2, RP11-478L17.1, GPRIN2, MAGEA1, EEF1AKMT1, KLHL9, TGIF2LY, TMEM14A, RP5-827C21.1, ARID3C, AC243734.1, MBD3L4, AQP5, RP11-11A9.1, SEPTIN14P8, RP11-298A10.1, LYSET, BSCL2, PHYH, RAC1P9, MICU1, AC018755.16, TST, GPR50,
RAB5CP2, ANKRD20A10P, PRAMEF11, SAXO1, SLC9A6, RP11-156G14.6, LAGE3, CERS6, POMP, RP11-804F13.2, SHBG, GPR143, CLDND2, RP11-432M8.11, GLTPD2, LNX2, SLURP1, DOLK, KRTAP20-2, TMEM183A, HSDL1, RP11-432M8.17, OR8G3, CHCT1, SPIN2B,
AC018892.3, KCNE2, GRIN2C, INTS5, RP11-266L9.4, AC142525.1, RP5-1055C14.6, CCDC126, ARL6IP1, CACFD1, TRIM43, PRAMEF15, C17orf100, MICU2, AC026954.6, HRC, WASF3, RRAGA, MYO5BP2, TAFA4, EID1, RP3-399J4.1, AC005758.1, TMEM191A, HTR2C,
LAMTOR1, MRPL57, NRL, ZNF627, OAZ2, CMC4, ELAC1, MAJIN, ACADS, AC104532.2, ADD3, CTD-2200P10.1, RFPL4A, FUNDC2P2, HMGCS2, RGS9BP, LYPD8, REEP6, ACTRT1, GARIN5A, TMEM179B, SNRPN, FOCAD, GCAT, TIGD3,
RP11-402P6.12, MANBA, GTF2A2, RP11-676M6.1, CDK2AP2P2, GLOD5, RFPL4AL1, XAGE1A, GALP, ARPC1A, NMS, MMGT1, TRIM49B, RP11-402P6.9, THNSL1, COQ5, RANBP6, SPDYC, PEX19, AC006538.4, CTB-25J19.1, CCDC87, GNS, CRYL1, RP11-554D14.3,
FAM89B, GTF2IP9, ISOC1, KRT10-AS1, MTFR1, TRIM43B, CDK5, ZSWIM5P1, SNN, GSTM3, RP11-314A20.1, PRSS36, CXorf58, VN1R46P, C11orf71, THAP8, C21orf140, SLC39A3, RETSAT, CNBD2, BRI3, LL0XNC01-116E7.4, HBQ1, COX11P1, UBL3,
HINT1P1, CDKN2D, SAMHD1, ANTKMT, SMIM30, RP11-677M14.5, SLC25A1P5, PCCB, ERVMER34-1, MTPN, RARRES2P6, TAF9, RP11-835E18.4, GNPDA1, GPHA2, PAGE1, SSU72L4, IL17D, RP11-341B24.3, ISL2, MFAP3, TMEM135, FUOM, SRP9P1, ALDH9A1
